# box C/D sno(s)RNA binding

Organism: Mus musculus
Source: Gene Ontology annotations
Aspect: molecular function
Evidence codes: IEA electronic annotation; IMP mutant phenotype; ISO sequence orthology

Binding to a box C/D small nucleolar RNA.

Genes annotated directly (2):
- Nolc1 (nucleolar and coiled-body phosphoprotein 1): enables, ISO
- Snu13 (SNU13 homolog, small nuclear ribonucleoprotein (U4/U6.U5)): enables, IMP PMID:11842104; IEA

Identifier: GO:0034512
Parent terms: is a snoRNA binding
